Organism: Homo sapiens
Source: miEAA, NPInter mature

microRNAs (22):
hsa-miR-1271-3p, hsa-miR-1294, hsa-miR-134-5p, hsa-miR-27b-3p, hsa-miR-296-3p, hsa-miR-3163, hsa-miR-3184-5p, hsa-miR-342-3p, hsa-miR-377-3p, hsa-miR-379-3p, hsa-miR-382-5p, hsa-miR-423-3p, hsa-miR-424-3p, hsa-miR-4458, hsa-miR-4500, hsa-miR-542-3p, hsa-miR-577, hsa-miR-636, hsa-miR-642a-5p, hsa-miR-765, hsa-miR-877-3p, hsa-miR-98-5p

microRNA set: SLC5A6
